intracellularly ATP-gated chloride channel activity
Gallus gallus, Gene Ontology annotations

Enables passage of a chloride ion through a transmembrane channel that opens when ATP is bound by the channel complex or one of its constituent parts on the intracellular side of the plasma membrane.

Identifier: GO:0005260
Synonyms: CFTR
Parent terms: is a chloride channel activity; is a ligand-gated monoatomic anion channel activity; is a intracellularly ATP-gated ion channel activity; is a polypeptide conformation or assembly isomerase activity
Aspect: molecular function
Evidence codes: IBA biological aspect of ancestor; IEA electronic annotation

Genes annotated directly (1):
- CFTR (cystic fibrosis transmembrane conductance regulator): enables, IEA; IBA
